GO term: fungal-type cell wall (1->3)-alpha-glucan biosynthetic process
Species: Schizosaccharomyces pombe
Database: Gene Ontology annotations
Description: The chemical reactions and pathways resulting in the formation of (1->3)-alpha-D-glucans, compounds composed of glucose residues linked by (1->3)-alpha-D-glucosidic bonds, found in fungal-type cell walls, including those of ascospores.
Identifier: GO:0070600
Synonyms: fungal-type cell wall 1,3-alpha-glucan anabolism; fungal-type cell wall 1,3-alpha-glucan biosynthesis; fungal-type cell wall 1,3-alpha-glucan biosynthetic process; fungal-type cell wall 1,3-alpha-glucan formation; fungal-type cell wall 1,3-alpha-glucan synthesis; fungal-type cell wall alpha-1,3-glucan anabolism
Parent terms: is a fungal-type cell wall polysaccharide biosynthetic process; is a cell wall (1->3)-alpha-glucan biosynthetic process
Aspect: biological process
Evidence codes: IBA biological aspect of ancestor; IEA electronic annotation; IMP mutant phenotype

Genes annotated directly (3):
- aah1 (GPI-anchored glycosyl hydrolase family 13 protein): involved in, IMP PMID:40668835
- aah3 (GPI-anchored glycosyl hydrolase family 13 protein): involved in, IMP PMID:40668835
- ags1 (cell wall alpha-1,3-glucan synthase Ags1): involved in, IMP PMID:22891259; IEA; IBA

Genes annotated directly: involved in, IEA (4):
- mok11 (cell wall alpha-1,3-glucan synthase Mok11)
- mok12 (spore wall alpha-1,3-glucan synthase Mok12)
- mok13 (cell wall alpha-1,3-glucan synthase Mok13)
- mok14 (spore wall alpha-1,4-glucan synthase, meiotic Mok14)
